distal 10q deletion syndrome
Homo sapiens, DISEASES (Jensen lab), knowledge channel; confidence from 1 to 5

A chromosomal deletion syndrome that is characterized by developmental delay, intellectual disability, behavioral problems and facial facies caused by a missing copy of the long arm of chromosome 10.

Identifier: DOID:0060390
Synonyms: chromosome 10q26 deletion syndrome; distal monosomy 10q; monosomy 10qter; telomeric deletion 10q; Terminal Chromosome 10q26 Deletion Syndrome
Parent terms: is a chromosomal deletion syndrome; is a learning disability; is a Facies

Genes annotated directly (1):
- NAT2 (N-acetyltransferase 2): confidence 5, MedlinePlus
